# ASGR2

Organism: Homo sapiens
Source: Enrichr library BioPlex 2017
Set type: proteins that physically interact with the named protein or belong to its complex
Resource: http://bioplex.hms.harvard.edu/

Genes (19):
ADGRL3, FKRP, GOLGA5, HSPA5, JMJD8, LMAN2L, LMBR1, MFSD8, MT-CO1, PARVG, RPL23, SERINC1, SLC38A9, SOAT1, TIMP3, TMEM214, TMPPE, TTYH3, ZDHHC18
